# PMC11732233-mmc1.pdf-426-ZNF254_ZNF254

Organism: Homo sapiens
Source: Harmonizome dataset Rummagene Transcription Factor Associations 2026
Set type: transcription factor
Association: gene-transcription factor associations from automated text-mining of biomedical literature
Measurement: association by text-mining

Genes (41):
- ABCF2 (ATP binding cassette subfamily F member 2)
- ARHGEF40 (Rho guanine nucleotide exchange factor 40)
- B3GALT2 (beta-1,3-galactosyltransferase 2)
- BHMT2 (betaine--homocysteine S-methyltransferase 2)
- CA11 (carbonic anhydrase 11 (inactive))
- CCDC70 (coiled-coil domain containing 70)
- CCK (cholecystokinin)
- CD6 (CD6 molecule)
- CD72 (CD72 molecule)
- CD79B (CD79b molecule)
- CDCA3 (cell division cycle associated 3)
- CNR1 (cannabinoid receptor 1)
- DBNDD1 (dysbindin domain containing 1)
- DNAJB4 (DnaJ heat shock protein family (Hsp40) member B4)
- DPF2 (double PHD fingers 2)
- EIF2S2 (eukaryotic translation initiation factor 2 subunit beta)
- ENPP3 (ectonucleotide pyrophosphatase/phosphodiesterase 3)
- GEMIN4 (gem nuclear organelle associated protein 4)
- IL17A (interleukin 17A)
- INCENP (inner centromere protein)
- INPP5D (inositol polyphosphate-5-phosphatase D)
- IQSEC3 (IQ motif and Sec7 domain ArfGEF 3)
- ITGB4 (integrin subunit beta 4)
- LIN28A (lin-28 RNA binding posttranscriptional regulator A)
- MAGEC1 (MAGE family member C1)
- MAOA (monoamine oxidase A)
- NOVA1 (NOVA alternative splicing regulator 1)
- NRG1 (neuregulin 1)
- PEX6 (peroxisomal biogenesis factor 6)
- PNLIP (pancreatic lipase)
- SLC26A3 (solute carrier family 26 member 3)
- ST7L (suppression of tumorigenicity 7 like)
- ST8SIA1 (ST8 alpha-N-acetyl-neuraminide alpha-2,8-sialyltransferase 1)
- TEKT2 (tektin 2)
- TFEB (transcription factor EB)
- TFPI2 (tissue factor pathway inhibitor 2)
- TMEM231 (transmembrane protein 231)
- VCX2 (variable charge X-linked 2)
- VGLL3 (vestigial like family member 3)
- XCR1 (X-C motif chemokine receptor 1)
- ZNF613 (zinc finger protein 613)

Study: PMC11732233
